SBI-0206965
Homo sapiens, Probes & Drugs

Targets (4):
- PRKAA1 (protein kinase AMP-activated catalytic subunit alpha 1): biochemical pActivity 6.4
- PRKAA2 (protein kinase AMP-activated catalytic subunit alpha 2): biochemical pActivity 6.97
- ULK1 (unc-51 like autophagy activating kinase 1): inhibitor; biochemical pActivity 6.89; cellular pActivity 6.5
- ULK2 (unc-51 like autophagy activating kinase 2): biochemical pActivity 6.15; cellular pActivity 5.48
